Gene class: mRNA transport
Species: Homo sapiens
Database: Human Protein Atlas

Genes (99):
- AAAS (aladin WD repeat nucleoporin)
- AGFG1 (ArfGAP with FG repeats 1)
- AHCTF1 (AT-hook containing transcription factor 1)
- BICD2 (BICD cargo adaptor 2)
- CASC3 (CASC3 exon junction complex subunit)
- CETN2 (centrin 2)
- CETN3 (centrin 3)
- CHTOP (chromatin target of PRMT1)
- DDX25 (DEAD-box helicase 25)
- DDX39B (DExD-box helicase 39B)
- DHX9 (DExH-box helicase 9)
- EIF4A3 (eukaryotic translation initiation factor 4A3)
- EIF4E (eukaryotic translation initiation factor 4E)
- ENY2 (ENY2 transcription and export complex 2 subunit)
- FMR1 (fragile X messenger ribonucleoprotein 1)
- FYTTD1 (forty-two-three domain containing 1)
- G3BP2 (G3BP stress granule assembly factor 2)
- GLE1 (GLE1 RNA export mediator)
- HNRNPA1 (heterogeneous nuclear ribonucleoprotein A1)
- HNRNPA1L2 (heterogeneous nuclear ribonucleoprotein A1 like 2)
- HNRNPA2B1 (heterogeneous nuclear ribonucleoprotein A2/B1)
- HSF1 (heat shock transcription factor 1)
- IGF2BP1 (insulin like growth factor 2 mRNA binding protein 1)
- IGF2BP2 (insulin like growth factor 2 mRNA binding protein 2)
- IGF2BP3 (insulin like growth factor 2 mRNA binding protein 3)
- IWS1 (interacts with SUPT6H, CTD assembly factor 1)
- KHSRP (KH-type splicing regulatory protein)
- LRPPRC (leucine rich pentatricopeptide repeat containing)
- LUZP4 (leucine zipper protein 4)
- MAGOH (mago homolog, exon junction complex subunit)
- MAGOHB (mago homolog B, exon junction complex subunit)
- MCM3AP (minichromosome maintenance complex component 3 associated protein)
- MVP (major vault protein)
- MX2 (MX dynamin like GTPase 2)
- NCBP1 (nuclear cap binding protein subunit 1)
- NCBP2 (nuclear cap binding protein subunit 2)
- NCBP3 (nuclear cap binding subunit 3)
- NDC1 (NDC1 transmembrane nucleoporin)
- NPIPA1 (nuclear pore complex interacting protein family member A1)
- NUP107 (nucleoporin 107)
- NUP133 (nucleoporin 133)
- NUP153 (nucleoporin 153)
- NUP155 (nucleoporin 155)
- NUP160 (nucleoporin 160)
- NUP188 (nucleoporin 188)
- NUP205 (nucleoporin 205)
- NUP210 (nucleoporin 210)
- NUP214 (nucleoporin 214)
- NUP35 (nucleoporin 35)
- NUP37 (nucleoporin 37)
- NUP42 (nucleoporin 42)
- NUP43 (nucleoporin 43)
- NUP50 (nucleoporin 50)
- NUP54 (nucleoporin 54)
- NUP58 (nucleoporin 58)
- NUP62 (nucleoporin 62)
- NUP85 (nucleoporin 85)
- NUP88 (nucleoporin 88)
- NUP93 (nucleoporin 93)
- NUP98 (nucleoporin 98 and 96 precursor)
- NUTF2 (nuclear transport factor 2)
- NXF1 (nuclear RNA export factor 1)
- NXF2 (nuclear RNA export factor 2)
- NXF2B (nuclear RNA export factor 2B)
- NXF3 (nuclear RNA export factor 3)
- NXT2 (nuclear transport factor 2 like export factor 2)
- PARP11 (poly(ADP-ribose) polymerase family member 11)
- PCID2 (PCI domain containing 2)
- POLDIP3 (DNA polymerase delta interacting protein 3)
- POM121 (POM121 transmembrane nucleoporin)
- POM121C (POM121 transmembrane nucleoporin C)
- QKI (QKI, KH domain containing RNA binding)
- RANBP17 (RAN binding protein 17)
- RANBP2 (RAN binding protein 2)
- RBM33 (RNA binding motif protein 33)
- RBM8A (RNA binding motif protein 8A)
- SARNP (SAP domain containing ribonucleoprotein)
- SEC13 (SEC13 homolog, nuclear pore and COPII component)
- SEH1L (SEH1 like nucleoporin)
- SENP2 (SUMO specific peptidase 2)
- SRSF1 (serine and arginine rich splicing factor 1)
- SRSF3 (serine and arginine rich splicing factor 3)
- SRSF7 (serine and arginine rich splicing factor 7)
- SUPT6H (SPT6 homolog, histone chaperone and transcription elongation factor)
- THOC1 (THO complex subunit 1)
- THOC2 (THO complex subunit 2)
- THOC3 (THO complex subunit 3)
- THOC5 (THO complex subunit 5)
- THOC6 (THO complex subunit 6)
- THOC7 (THO complex subunit 7)
- TNKS (tankyrase)
- TPR (translocated promoter region, nuclear basket protein)
- UPF3A (UPF3A regulator of nonsense mediated mRNA decay)
- UPF3B (UPF3B regulator of nonsense mediated mRNA decay)
- XPO1 (exportin 1)
- ZC3H11A (zinc finger CCCH-type containing 11A)
- ZC3H3 (zinc finger CCCH-type containing 3)
- ZFP36 (ZFP36 zinc finger CCCH-type)
- ZFP36L1 (ZFP36 like 1 zinc finger CCCH-type)
